Organism: Homo sapiens
Source: TransmiR v3, ChIP-seq

Level 1: binding at a predicted promoter (62):
hsa-mir-3180-4, hsa-mir-486-1, hsa-mir-3921, hsa-mir-1302-10, hsa-mir-1914, hsa-mir-4795, hsa-mir-4785, hsa-mir-562, hsa-mir-6789, hsa-mir-1302-3, hsa-mir-1301, hsa-mir-6787, hsa-mir-372, hsa-mir-647, hsa-mir-4315-2, hsa-mir-7-3, hsa-mir-1227, hsa-mir-9898, hsa-mir-4755, hsa-mir-5704, hsa-mir-3165, hsa-mir-4315-1, hsa-mir-626, hsa-mir-6752, hsa-mir-26a-1,
hsa-mir-1285-2, hsa-mir-1233-1, hsa-mir-3184, hsa-mir-4728, hsa-mir-7161, hsa-mir-3136, hsa-mir-564, hsa-mir-335, hsa-mir-3180-3, hsa-mir-6728, hsa-mir-4761, hsa-mir-10392, hsa-mir-6859-2, hsa-mir-153-1, hsa-mir-4737, hsa-mir-6835, hsa-mir-2467, hsa-mir-9986, hsa-mir-371a, hsa-mir-632, hsa-mir-4485, hsa-mir-5004, hsa-mir-340, hsa-mir-1538, hsa-mir-4441,
hsa-mir-4680, hsa-mir-373, hsa-mir-4517, hsa-mir-4793, hsa-mir-621, hsa-mir-4672, hsa-mir-6785, hsa-mir-3128, hsa-mir-12136, hsa-mir-4440, hsa-mir-2682, hsa-mir-422a

Level 2: binding at a promoter supported by high-throughput data (49):
hsa-mir-1273c, hsa-mir-4774, hsa-mir-4782, hsa-mir-6770-3, hsa-mir-744, hsa-mir-1253, hsa-mir-664b, hsa-mir-6512, hsa-mir-762, hsa-mir-6516, hsa-mir-2909, hsa-mir-4804, hsa-mir-6511b-2, hsa-mir-548at, hsa-mir-423, hsa-mir-4644, hsa-mir-5094, hsa-mir-3680-1, hsa-mir-4448, hsa-mir-6859-3, hsa-mir-5001, hsa-mir-548a-3, hsa-mir-4721, hsa-mir-6832, hsa-mir-4779,
hsa-mir-5009, hsa-mir-2277, hsa-mir-491, hsa-mir-5000, hsa-mir-586, hsa-mir-2116, hsa-mir-3662, hsa-mir-4458, hsa-mir-591, hsa-mir-499a, hsa-mir-3651, hsa-mir-1276, hsa-mir-5010, hsa-mir-1248, hsa-mir-5581, hsa-mir-1825, hsa-mir-877, hsa-mir-6866, hsa-mir-3121, hsa-mir-6070, hsa-mir-4727, hsa-mir-4503, hsa-mir-1244-1, hsa-mir-558

Transcription factor: ZNF441 (zinc finger protein 441)
